Transcription factor: THI2 (Thi2p)
Organism: Saccharomyces cerevisiae
Source: TFLink, small-scale evidence

Targets (12):
- PHO3 (acid phosphatase PHO3): array technology/partial DNA sequence identification by hybridization,tag visualisation by enzyme assay [Yeastract]; PMID 16194233, 16850348, 24170807
- RPL22A (60S ribosomal protein eL22 RPL22A): array technology/partial DNA sequence identification by hybridization,reverse transcription pcr [Yeastract]; PMID 29686730, 20385592, 24170807
- RPL22B (60S ribosomal protein eL22 RPL22B): array technology/partial DNA sequence identification by hybridization,reverse transcription pcr [Yeastract]; PMID 29686730, 20385592, 24170807
- RPL7A (60S ribosomal protein uL30 RPL7A): reverse transcription pcr [Yeastract]; PMID 29686730, 24170807
- RPL7B (60S ribosomal protein uL30 RPL7B): reverse transcription pcr [Yeastract]; PMID 29686730, 24170807
- RPL9A (60S ribosomal protein uL6 RPL9A): reverse transcription pcr [Yeastract]; PMID 29686730, 24170807
- THI2 (Thi2p): array technology/partial DNA sequence identification by hybridization,tag visualisation by enzyme assay [Yeastract]; PMID 16194233, 16850348, 24170807
- THI3 (branched-chain-2-oxoacid decarboxylase THI3): chromatin immunoprecipitation array,tag visualisation by enzyme assay [Yeastract]; PMID 15343339, 16194233, 24170807
- THI4 (thiamine thiazole synthase): array technology/partial DNA sequence identification by hybridization,chromatin immunoprecipitation assay,enzymatic study [Yeastract]; PMID 22404710, 20385592, 2170345, 2170344, 24170807, 16850348
- THI5 (4-amino-5-hydroxymethyl-2-methylpyrimidine phosphate synthase): array technology/partial DNA sequence identification by hybridization,enzymatic study [Yeastract]; PMID 2170344, 2170346, 16850348, 24170807
- THI73 (Thi73p): array technology/partial DNA sequence identification by hybridization,chromatin immunoprecipitation array,northern blot [Yeastract]; PMID 15343339, 10869563, 16850348, 24170807
- TNA1 (Tna1p): northern blot [Yeastract]; PMID 10869563, 24170807
